regulation of transcription from RNA polymerase II promoter in response to iron (GO:0034395)
Mus musculus, miEAA, GO Annotations indirect mature

microRNAs (2):
- mmu-miR-124-3p
- mmu-miR-24-3p
